# Endothelial cell, Afferent artery

Organism: Mus musculus
Source: CellMarker 2.0
Tissue: Afferent artery
Condition: normal

Marker genes (3):
- Adora: experiment (PMID 34968552)
- Gja5 (gap junction protein, alpha 5): experiment (PMID 34968552)
- Pecam1 (platelet/endothelial cell adhesion molecule 1): experiment (PMID 34968552)

Cell Ontology: CL:0000115
Papers: Molecular insights into the early stage of glomerular injury in IgA nephropathy using single-cell RNA sequencing. Kidney international 2021 (PMID 34968552)
